Organism: Saccharomyces cerevisiae
Source: YeastEnrichr library GO Biological Process 2018
Set type: genes annotated to a Gene Ontology biological process

Genes (45):
ATM1, CTH1, OCT1, ATX1, YFH1, SIT1, MTM1, FRE6, ARH1, FRE3, LSO1, PCA1, FRE2, ENB1, ISU1, ERG29, CUP2, FRE5, MMT1, FRE1, LSO2, NFS1, TIS11, GGC1, GEF1,
MMT2, CCC1, YLR126C, ARN1, AFT2, ERV1, GRX4, CCC2, VMA3, GEX2, UTR1, GRX3, FRE4, HAA1, GEX1, ARN2, MAC1, ISU2, HMX1, SMF3

Gene list: iron ion homeostasis (GO:0055072)
